Gene set: SLC39A1
Species: Homo sapiens
Database: Harmonizome dataset Pathway Commons Protein-Protein Interactions
Description: solute carrier family 39 (zinc transporter), member 1. This gene encodes a member of the zinc-iron permease family. The encoded protein is localized to the cell membrane and acts as a zinc uptake transporter. This gene has been linked to prostate cancer, breast cancer, and Alzheimer's disease. Alternative splicing results in multiple transcript variants. [provided by RefSeq, Dec 2012] (NCBI Entrez Gene Database, 27173)
Link: http://www.ncbi.nlm.nih.gov/gene/27173
Set type: interacting protein
Association: protein-protein associations from low-throughput or high-throughput protein-protein interaction data
Measurement: association by data aggregation

Genes (9):
- CERS2 (ceramide synthase 2)
- HNF4A (hepatocyte nuclear factor 4 alpha)
- KCNAB1 (potassium voltage-gated channel subfamily A regulatory beta subunit 1)
- KCNAB2 (potassium voltage-gated channel subfamily A regulatory beta subunit 2)
- PLEKHM2 (pleckstrin homology and RUN domain containing M2)
- PRKCZ (protein kinase C zeta)
- SHB (SH2 domain containing adaptor protein B)
- SLC39A2 (solute carrier family 39 member 2)
- UBC (ubiquitin C)
